Organism: Arabidopsis thaliana
Source: Gene Ontology annotations
Aspect: biological process
Evidence codes: IBA biological aspect of ancestor; IMP mutant phenotype

Genes annotated directly (1):
- PIFI (post-illumination chlorophyll fluorescence increase): acts upstream of or within, IMP PMID:17573537 | involved in, IBA

GO term: chlororespiration
A respiratory electron flow (from NAD(P)H to plastoquinone (PQ) and O2) involving both a nonphotochemical reduction and re-oxidation of PQ pool.
Identifier: GO:0010478
Parent terms: is a respiratory electron transport chain
